carcinoma cell
Mus musculus, TISSUES (Jensen lab), knowledge channel; confidence from 1 to 5

A cell of malignant new growth made up of epithelial cells tending to infiltrate the surrounding tissues and give rise to metastases.

Identifier: BTO:0000176
Parent terms: is a epithelioma cell
Child terms with annotated genes: adenocarcinoma cell (468)
Aspect: BrendaTissueOBO
Further genes annotated only to more specific terms: 468

Genes annotated directly: confidence 4, UniProtKB-RC (8):
- Aprt (adenine phosphoribosyl transferase)
- Nisch (nischarin)
- Psma6 (proteasome subunit alpha 6)
- Rnaseh1 (ribonuclease H1)
- Tead2 (TEA domain family member 2)
- Tead3 (TEA domain family member 3)
- Tom1l1 (target of myb1-like 1 (chicken))
- Trim24 (tripartite motif-containing 24)
